microRNA set: locus ceruleus development (GO:0021703)
Species: Mus musculus
Database: miEAA, GO Annotations indirect mature

microRNAs (1):
- mmu-miR-124-3p
